Phenotype: absent respiratory mucosa goblet cells
Species: Mus musculus
Database: Mouse Genome Informatics, Mammalian Phenotype annotations of single-gene genotypes
Description: absence of the cells of the respiratory epithelial lining that produce and secrete mucins
Identifier: MP:0010863
Parent terms: is a decreased respiratory mucosa goblet cell number

Genes whose perturbation gives this phenotype (1):
- Spdef (SAM pointed domain containing ets transcription factor): Spdef<tm1.1Cle>/Spdef<tm1.1Cle> PMID:19759516
